Organism: Candida parapsilosis CDC317
Source: Gene Ontology annotations
Aspect: biological process
Evidence codes: IEA electronic annotation

Genes annotated directly (2):
- PEX1 (AAA family ATPase peroxin 1): acts upstream of or within, IEA
- PEX3 (Pex3p): acts upstream of or within, IEA

Further genes annotated to more specific terms (2):
- CPAR2_205480 (uncharacterized protein)
- PEX7 (Pex7p)

GO term: peroxisome organization
A process that is carried out at the cellular level which results in the assembly, arrangement of constituent parts, or disassembly of a peroxisome. A peroxisome is a small, membrane-bounded organelle that uses dioxygen (O2) to oxidize organic molecules.
Identifier: GO:0007031
Synonyms: peroxisome organisation
Parent terms: is a organelle organization
Child terms with annotated genes: peroxisome fission (1); protein localization to peroxisome (1)
